KLF4-19030024-MESC-mouse
Mus musculus (genes given as human orthologs), Harmonizome dataset ChEA Transcription Factor Binding Site Profiles

Study: PMID:19030024
Set type: transcription factor binding site profile
Association: gene-transcription factor binding site profile associations from low-throughput or high-throughput transcription factor functional studies
Measurement: association by data aggregation

Genes (1432):
ZNF585A BACE2 TRAF7 TUBB RPS15A IFT46 DHPS KL TIMM9 CLN3 EPOP GLB1 TRUB2 MPDU1 FN1 FGF12 ZCRB1 ZSWIM1 GATA4 RERG HMGN5 ACTB TMEM59L CAPRIN1 SLC25A25
LBX1 BLOC1S5 EMX2 G6PC3 SEMA3F ZNF143 TSLIG1 NKX2-2 MSX2 PCDH8 TP73 AP1M1 PIGZ SET DCTD FIZ1 NUAK2 FBXO15 BBS9 ATP5F1E AP2B1 COBL SIX1 ITPKA PRKCH
MATR3 ADAMTS18 NPR3 ACP6 EFNA1 VKORC1L1 IRX1 ZNF263 PLEKHH3 RPP38 SLC4A2 B4GALT3 GFRA1 FOXC2 RPL19 SRRT SERPINE2 COL6A1 STOML1 EOMES ENOPH1 COL14A1 KAT14 PRDM6 CRIPTO
BLVRB TFAP2A GTF3C6 EEF2KMT C12orf57 CNBP SF3B1 MYBL2 HOXA13 DKKL1 POU3F2 RSRC1 SOX15 TRAPPC4 ZFP36 DARS2 THEM6 TTLL4 BCL6B H4C11 DPPA5 CFAP52 RNF4 HELT CDR2
FOXB1 RPL27A LRRC2 PPM1H GPX1 UXT DPYSL4 PANX2 YWHAG MINDY1 ELAPOR1 TUBB3 PTMA ZWILCH ELAC1 H2AC8 UNC5D STX3 SHF CENPL PRLR NOTCH1 SIAH1 ETV1 LEPROT
AKAP10 ORC5 MAP1B ROBO2 DDX21 EIF3J ATAD5 PHF12 ZNF296 LHX6 H4C14 SETD5 KAT2B EMX1 JAZF1 IGFALS CIRBP RLBP1 DLX1 ELOB CYP26A1 ZBTB8A CBX2 ACTRT3 H4C9
FABP5 PIP5K1B MPHOSPH10 PRPH DIO3 KCNJ3 ARPC5L MMP16 BRAT1 RCN1 HIVEP1 ABL1 MSH6 WDR77 DMRT2 RAB31 MPHOSPH9 ZNF524 ZNF644 SF1 DCTN4 FAM78A TMED10 HLA-DQB1 PCBP1
ASB16 LHX2 HMGA1 NSMCE2 PNPLA2 CCND2 H3C2 TBX20 METTL4 APOE CDKN2A COPG1 PHC1 ZBTB41 DUOX1 FOXF1 KATNAL1 RBBP4 LASP1 NEFL TRIM28 RPL27 CCNB1 CYSRT1 ANLN
HLA-G HEY2 FTL KLF2 MAGIX EXOSC5 BARX1 TRMO EIF5A RELL2 FOSL2 PRLHR PPP1R14B HYOU1 RUNX1 INTS10 ANAPC13 RCC2 DYNC1H1 CXCL12 MLLT10 CRMP1 SIX6 RPS11 CCT4
RPL18A GADD45G ZNF48 BMP2 B3GNT2 HS3ST3B1 SIRAL1 SLC4A1AP RASL10A DKK1 HSPBAP1 RDH10 LMO4 MKRN1 BHLHE41 CALR ONECUT1 EXOSC10 NANP RPSA POLR1E CEBPA FZD5 NUTF2 CASZ1
ALX3 H4C8 MYB VSTM2B EIF4A2 VAX1 UCP2 UTF1 SUPT7L INSIG1 PDGFRA OLIG2 NKX2-1 RBM39 SULF2 H4C4 NR2F1 CDK16 NPY TBL1XR1 SFXN4 ASCL2 SPINT2 NDUFS7 TRIM25
ZNF184 NANOS3 LEMD1 KLF4 CA5A CNPPD1 RPS9 DIDO1 ALG3 KDSR RPL36A HAS3 SYNJ2 LAMB1 MRPL10 ETFRF1 NABP1 FZD2 NIN PMP22 MRPS18B GLI1 HOXC13 RPL7L1 HNF1B
PLXNB1 INO80 SCUBE3 ASIC2 GNAO1 CBX7 LHX1 HOXA1 RBM14 INSYN1 H2BC8 ZDHHC5 RPL37 PTGR3 PPP2R5B OPA3 ZMYND11 METAP1 FOXE3 SIX2 NOL8 ZNF704 LBX2 NKX6-2 EXT1
GDNF TSEN34 ZBTB45 FUBP1 LAPTM4A H1-1 INHBB HELLS KTI12 ONECUT3 MMUT CEP63 SUOX SRSF10 KIF26B THUMPD1 LDHB HYPK RAD54B NKX2-8 KCNK13 RPL4 UVRAG RACK1 ZC3HAV1L
SH2B1 TUBB4B UBXN4 PCDHGA12 WNT4 PWWP2B COQ4 CDC42EP5 VGLL2 RAX ZCCHC7 UBE2D3 MED22 CD2BP2 FERRY3 H2BC14 H4C12 PPIA FOS OSR1 NTN1 FZD1 GAS2L1 REEP3 SLC36A4
NFIA RALB FLRT2 GDF3 RIF1 IER2 PRKAB1 KLHL28 POLG RPL17 TBX15 OGT GTF2F1 PTBP1 RHOF POU3F3 ZNF536 HOXA5 TGFB2 PPP1R14A MLLT3 NOP56 LRAT FANCI SEC14L2
MOB3A CNOT8 ELAVL2 MICU2 TMEM132E FOXC1 TXNDC9 TRIM7 PRR14 KIRREL2 TGFB1 EN1 DMBX1 PSTK ANKRD33B ATRIP GNAL PITX1 DCAF12 GPBP1 MEPCE RASGRP2 THBS1 SGK1 CDK11B
ABCB8 HSD17B11 ASNS TCEAL8 PKM TBL1X CPT1B MKRN2 HOXC12 S100A14 MNMIP1 OTX1 H2AC4 MLLT6 FEM1C PCDHGA10 NOTCH4 USP16 GSC THRA SLC17A7 NUDT16 ETF1 JARID2 HERC4
CDH11 GNL3L H4C6 SOX17 ANKFY1 PTF1A CCT6A BCAT2 TAL1 ZNF608 ESRP2 TAF6 RPL3 FJX1 MSX1 TADA2A CACNB1 PDGFC DSN1 POLR1A SELENOK SLC22A4 CYB5A ANKRD13A UBE2B
DLL1 MIDN CLPTM1 RRM1 COL18A1 AMER2 TNRC18 RFC1 RABGGTB ATP5MF PCDH10 TCF21 ACKR3 BANP TBC1D10B CAMK1D ARHGEF4 SLC44A1 FCGR1A CCR10 TPM4 IFITM1 SHOX2 PGLS HEXIM1
METTL16 GAD2 ME2 MVD SLC18A3 MSH4 NDEL1 CASP6 MARK4 C19orf67 SORCS2 ABCG4 MESD MUS81 EVX2 PRRX1 STMN2 ITGA5 NKX6-1 MAGT1 HOXD13 CLK1 RIOK2 UNC13D EMILIN3
CXXC4 KDM2B DDX59 H3C4 SSR2 ARL5B CCNA2 H1-3 DIPK1B PTCD3 HNRNPL TCN2 AQP11 IFITM2 PIM1 KLF9 NKX2-3 SLC32A1 DTL CLIC4 NEMF FLT1 RGS20 DUOX2 PKP1
ZBTB37 RPL41 TSEN54 NAT10 ABHD14B KLF15 HAT1 VPS13A ASB8 GJB3 LRCOL1 SLC25A11 PLPP3 EBF3 SCN2B ARHGDIA NCAPD2 HAND1 GRHL2 HOXD12 CA2 SELENOH CDK12 ALDH3A2 TOMM20
PAX9 TEAD2 SNRPN C3orf62 H3C10 ODAD1 ZNF219 METTL3 LSR TLE1 MREG SLC6A7 RMI1 COQ3 SLC3A2 ARHGDIG RPL8 BCL2L11 PAX6 ESX1 TMC7 AEBP2 TMC6 EFNB2 RPL5
PIRT XPNPEP1 NAB2 NMT2 SLC35G1 FOXD4 ZBTB22 SSMEM1 BST2 TCEA1 HSPA4 CPEB1 LDLR PHOX2B DLX3 HES3 LZTS2 P2RX2 PAX3 DYNLT4 GTPBP3 CCNE2 NME5 RCBTB1 NSDHL
GCC2 PEX12 ECT2 ZNF428 PRKG1 SH2D4B EVA1C MTG1 COL4A6 NAGK XKR9 H3C8 MEF2D LMX1A FDPS PDE8A ZIC4 LDHA PLEC FHOD3 NPM1 KCNJ14 STAT6 ICMT RTN4RL2
COCH PES1 HARBI1 LHX5 CENPP PCDH17 ZNF655 TRH TCF3 RABIF GATA2 BARHL2 HELZ SELENOV CREBZF TGIF1 SPCS2 ODAD3 PYCARD ALX4 CTBP2 ZIC1 RAP1B SNUPN DHH
HNRNPU MYCBP CBX8 FTH1 MVB12A NFATC4 GPA33 YOD1 LOC100652824 RNF125 TBKBP1 TMC8 CNOT9 LARGE1 HMGXB4 HOXD11 TBX3 RIGI SYVN1 HSPA8 FOXL2 EBF1 ENO1 ZNRF2 SPP1
POU4F3 NPRL2 ORAI3 UBB ZNF692 TUBB2B SMS CITED2 SOX18 EBI3 RGS11 CD55 TTYH2 HOXB5 MBOAT7 G3BP1 GFRA4 POU5F1 SURF1 LENG8 TFAP2B HOXC9 COX7B VEGFC ADAT1
NPTXR CRTAP RNF208 CRLF1 MYBL1 NEUROG1 DPPA4 PTGES3 RIPK3 NEFM ATP2A3 H3C6 TIMM21 CCDC83 NDUFB7 PYM1 EMP3 GPC1 CA11 FANCG PIP4P1 CERS2 MCM2 FBXL19 PCNA
TSHZ1 KCTD8 TUBA1B NADK HIPK2 GOT1L1 TRMT2A PRKX CTH SH3GL2 TRIM24 GABARAP OSR2 H3C11 ATP10D UFC1 HNRNPDL RGS2 TMEM81 MCL1 STMN1 DISP2 BCLAF1 IMPACT SIM1
DDX39A FTSJ3 H2BP2 TBX2 PNPLA6 SYTL2 GGA2 PDE12 CDKL3 AURKB EBF2 POFUT4 C6orf141 FOXF2 ACTR1B SNAI1 BEND7 VGF INSM1 GATA6 RPL15 USP1 SLC25A39 PICALM ADM
SEZ6 PLK3 NBR1 RPGR DYRK3 CHCHD2 VPS52 IFRD2 HOXB6 ZBED5 NRBF2 ZFP42 PRODH APOC1 HMGN2 MTHFSD ABTB2 PTOV1 ITGA8 ICA1 SSTR1 ST6GAL1 MTRFR PIGL LHX8
SLC39A13 FEZF2 KDM6B RALGDS SETD6 CASKIN2 SLC1A5 BIRC5 DLK1 DGCR6 MFSD12 ILF3 RPL10 NEUROG2 TACSTD2 VIM HOXA4 PPP4R3B ZNF426 AQP5 ECH1 IGFBP2 MCPH1 MYO3B TRIM59
KIF21B TOMM22 ID2 LATS2 SREBF1 GPRC5A SIM2 IL6ST TAGLN2 CCND1 DUSP28 PICK1 TBC1D17 RAPGEF6 FOXA1 TMEM209 ACOT11 MAST1 TMEM230 NUCLEOLIN ANAPC5 CDC20 NKX1-2 NKX3-2 FEM1A
ZNF408 PCDHA12 OLFML2A TMEM50A CFL1 PROX1 VAT1 EIF4A1 APOBR GPR4 LHX9 GIT2 EIF2S2 USE1 DECR1 NFATC1 HUWE1 USP2 TXN TLX3 ALDOA AIRIM GSE1 TMEM231 PODXL
PA2G4 RCE1 APBB2 SLIT2 HSPA9 AJUBA NRP2 SIX3 SOX2 IRX3 MBD3 TCEAL9 PCDHGB3 GJA1 ZNRD2 AKT1S1 SOX9 UBN2 IFIT2 TRIM27 MKX SHC3 HOXA11 PIGM HOXA9
SCAMP4 DNAJC22 PRKCSH CD82 TCAF1 ELOVL6 TOR2A LIMD2 CRABP1 NDUFS4 POU4F1 HAS2 JUND ZEB2 ABLIM2 YWHAZ CDK5 UTP14C PRDX6 EPRS1 ITPR3 MEGF9 DBX1 IGFBP5 PITX2
EGLN2 ZIC3 MCEE UBA52 KIF5C MGRN1 TBX4 HOXD10 TULP2 ARHGAP35 GALK1 MRPL1 MTVR2 TFCP2L1 EPB41L1 KCNC4 SUMF2 WDR12 HLX HOXB3 MYC BMPER CDK4 SIAH2 PPCS
BBS1 PEPD TENM4 RNF25 IRX2 PNRC2 TOMM7 MYCN IFITM5 PDGFA TMEM39A QRICH1 AIRE PDE1A IGF2 MCM10 TLCD1 DEPDC7 NXPH4 BLCAP KLF5 PPP1R10 NFIB YWHAQ ATOX1
ARHGAP22 TMEM200A CZIB HNRNPF HOXC10 ZBTB5 GRIA3 H2BC11 NOP58 PTRH2 MNT SLC25A23 KLF6 WRAP73 USP22 PTEN STYXL2 CHEK1 DLL4 AGO1 BCL11A PTH1R NCOR1 UHRF1 PAX1
ISL2 EFNA5 RNF167 SLC2A3 CLPP COPG2 H4C1 NSUN6 ZMIZ1 PAX2 H1-5 KCNC3 KCTD15 TRAF4 CAVIN3 RAB8B GABARAPL2 RPS25 ADAM23 RTN1 PRDX1 CSPG5 SPSB1 RUSC2 SMCR8
MYNN AGBL5 SPIB COL8A2 SP3 EIF5B WEE1 DAZAP1 CHMP3 CRIP1 DUOXA1 ERI1 H2AC15 HOXC8 USF2 BMF DNMT3L TUBA1A WT1 NASP TBX18 KLHL2 RIMOC1 MMP15 DGKA
ETS2 PKN3 RELN ITPKB KCNQ1 TAF1D SHISA3 JUNB IQSEC3 LRRC43 F12 BHLHE23 PDE4DIP COL2A1 SFXN3 MTFP1 SMG7 RPL22 DOCK8 ZCWPW1 NNAT AGRP TENT4A CNNM4 TDH
CDCA7 RFX4 PCMTD1 SUGCT RELL1 LUC7L2 GNG12 RBMX LRRC34 PSMC5 GNB2 GTF2I COL4A5 DLGAP3 BCKDHA SP8 RPS18 ARTN FUBP3 HOXB4 EGR3 AGK MFSD2A TOMM6 P2RX7
IL4R MASP2 PAX7 MYL11 NAT14 TLNRD1 PRKG2 SF3B3 AKAP12 PTGER4 CCDC93 EAPP FBXW2 B3GNT7 SLC5A5 BCAT1 SP9 PHYH METTL5 CSTL1 MTF2 SLC39A10 FIGN TCEA2 GID8
FEV TNFRSF11A NPAS2 CCDC106 RAD51AP1 BOLA1 ANXA9 NUF2 SLC28A3 PIPOX ARID3A PDE10A TOPORS ATF4 BDNF CTNNAL1 RPL38 CRB3 KLHDC10 CDH8 TSPAN9 LAP3 TSSC4 MYO5C SESN3
CENPQ PEX5 IGF2BP1 BRWD1 SOX12 ABHD14A ARHGAP27 TSG101 ZFAND6 NID2 FOXA3 AIFM1 VASP CTCF GBX2 ARL4A WNT7B ZBTB7B PRDM16 RPS5 SHH NR2E1 COQ7 PRCC BCL3
RPS20 ARL8A EEF2K ITPK1 DNMT3B ADH5 OTX2 SPON1 TXNIP GTF2A1 PRUNE1 EXD1 TMCO1 RPS8 HNRNPA1 HNRNPA2B1 EN2 PLEKHG3 SRSF1 GSX1 SATB2 MRPS10 FBXO27 PFKFB2 LRRC1
GBX1 CRLF3 ANP32B SMU1 HOXA2 JAM2 CSDE1 SPRY2 SKOR1 LMX1B RPL12 MAP1LC3B ARID1A ACER1 JUN H1-2 KCNS3 NFXL1 ATAD3A TANK ZNF628 NOSIP TBC1D7 MIS18BP1 NPTN
KDM5B ACADM HSP90AB1 DLX4 ONECUT2 FBXW4 THUMPD3 TBX1 C1QTNF7 IRX5 MAFB LRATD1 RBBP5 LEF1 EVX1 IQCE CHCHD4 NR5A1 PDLIM5 USP44 ADIPOR2 CHST8 KCTD7 WNT6 CSTF3
WDR83 SLC5A1 RPL7 PDXDC1 ZFP36L1 CRELD1 MIF PCIF1 JADE2 FGFR3 RPL21 PPP2R1A H3C1 RGMA RPS23 NPTX1 ZNF503 CXCR4 NR2F2 CMTM4 SOX1 TSLIG3B ATG13 LITAF MYCL
MTFR1L C9orf40 DMRTA2 ST6GALNAC2 MEIS1 MAP6 YWHAH SRD5A3 TPD52 SQLE WNT1 MSN DZIP3 SOX3 ALG8 PCDH7 WNT11 SLC10A4 SNURF KBTBD4 HOXA10 NKX2-5 NEUROD1 VPS37B FKBP2
DMTN NREP SLC15A3 CDC73 PLCB3 SSBP1 PDE5A GSX2 C8orf33 C1QL4 UBAP1 MTCH2 KLF3 ZFAND2A CLSTN1 ACTG1 ZFP62 DPY30 LACTB2 MED1 FGF8 MAPT ECE2 MED4 COX20
DPYSL5 DACT2 UCK2 DCAF8 GSTT2 WNT3 OFD1 GPR19 SPNS1 LNPEP TIGAR HBP1 ANKRD6 RPL7A AHCY TP53 SLX4IP CRBN ZFP69 NR4A2 CNN3 SRGAP2 PCSK2 SASH3 DCPS
CDT1 SLC25A4 ARHGAP1 DLX5 CDKN2C UPB1 PTPRJ PRKD3 SKIDA1 MEST RASL11B PPP4C PPP1R15B EVA1A MATCAP1 RNF207 HAND2 LRIF1 CHMP2A TOB2 PALB2 PAICS WDR72 RNF13 ZSCAN21
ATP6V0D1 UBAP2 SLC38A2 DRGX COPS6 EFNB3 ATG2A SHE ISLR2 FOXE1 H2BC15 DMRT3 STRAP LSM12 BUD31 TMEM242 RPL13A MPLKIP FOXG1 ANP32A NINL HOXD3 GAPDH PRPF4 ULK1
DST SLC51A OLIG1 AVP NTF3 TOP3A MARS2
